cellular response to iron ion
Candida tropicalis MYA-3404, Gene Ontology annotations

Any process that results in a change in state or activity of a cell (in terms of movement, secretion, enzyme production, gene expression, etc.) as a result of an iron ion stimulus.

Identifier: GO:0071281
Synonyms: cellular response to iron
Parent terms: is a response to iron ion; is a cellular response to metal ion
Aspect: biological process
Evidence codes: IEA electronic annotation

Genes annotated directly: acts upstream of or within, IEA (4):
- AOX1 (Aox1p)
- AOX2 (Aox2p)
- FET33 (putative oxidoreductase)
- SFU1 (Sfu1p)
